Disease: Kleine-Levin syndrome
Species: Rattus norvegicus
Database: Rat Genome Database disease ontology annotations
Description: A recurrent hypersomnia that is characterized by recurring periods of excessive amounts of sleep and altered behavior.
Identifier: DOID:0060165
Synonyms: familial hibernation (Kleine-Levin) syndrome; Familial Kleine Levin Syndrome; Kleine Levin Critchley Syndrome; Kleine Levin Hibernation Syndrome; Periodic Hypersomnia; periodic hypersomnias
Parent terms: is a syndrome; is a recurrent hypersomnia
Evidence codes: ISO sequence orthology

Genes annotated directly (3):
- Plxnd1 (plexin D1): ISO from ClinVar PMID:25741868
- Map4 (microtubule-associated protein 4): ISO from ClinVar
- Naa10 (N(alpha)-acetyltransferase 10, NatA catalytic subunit): ISO from ClinVar
